# Carcinoid syndrome

Organism: Homo sapiens
Source: Enrichr library Rare Diseases AutoRIF ARCHS4 Predictions
Set type: genes associated with a disease
Resource: https://amp.pharm.mssm.edu/geneshot/

Genes (200):
A1CF ABCD1 ACADVL ACIN1 AGFG2 AGPAT3 AKT1 ALDH4A1 AMBP ANAPC2 ANXA11 APH1A APOC4-APOC2 ARAP1 ARHGEF10L ARHGEF11 ASGR2 ATP13A1 ATXN2L ATXN7L3 BAG6 BCL3 C2 C4A CABIN1
CAPN15 CARM1 CCAR2 CERS2 CES2 CFB CHMP4B CIC CLASRP CLCN7 CLPTM1 CLUH CMTR1 CNNM3 CNOT3 CREB3L3 CSNK1G2 CTDSP1 CYP4F2 DCAF15 DENND4B DNM2 EHBP1L1 ENGASE ERF
ESRRA F11 F7 FBRS FLII FURIN G6PC1 GAA GAK GATAD2A GCN1 GJB1 GLYCTK GNB2 GPT GRINA GRK2 H6PD HNF4A HNRNPUL1 HPN HTT ILRUN INF2 INPPL1
INTS1 ISY1-RAB43 ITIH1 ITIH4 KDM5C KHK KHNYN KIAA2013 KLF13 KLF16 KMT2B LAMP1 LENG8 LRP10 LRP5 MAN2C1 MAP3K11 MAPKAPK2 MARK2 MAT1A MED25 MGAT1 MGAT4B MGRN1 MINK1
MLLT6 MLXIPL MOGS MST1 MYO9B NAGLU NFE2L1 NOP9 NR1H4 NR1I2 NUCB1 OGDH OGFR P4HB PACSIN2 PAH PBX2 PCK2 PCNX3 PGAP6 PHRF1 PLCB3 PLEKHM2 PNPLA6 POR
PPP1R12C PPP6R1 PPP6R2 PROC PRODH2 PRR12 PRRC2A PTPN23 RAB35 RAPGEF1 REPIN1 REXO1 RP11-958N24.1 RP5-966M1.6 RRBP1 RUSF1 RXRA SBF1 SBNO2 SCAF1 SDF4 SEC16A SEC16B SELENOP SEPHS2
SEPTIN9 SERPINA1 SF1 SLC12A7 SLC26A1 SLC2A2 SLC38A10 SLC39A14 SLC4A2 SMG5 SNRNP70 SRCAP SRRM2 STAT6 STRN4 SUN2 SUPT6H SURF4 SYMPK SZRD1 TAOK2 TATDN2 TBC1D2B TBC1D9B TEP1
TGOLN2 TMBIM1 TMEM127 TMEM176A TMEM176B TMEM259 TMEM63B TNFRSF14 TPCN1 TRAPPC10 TRAPPC14 TYK2 U2AF2 UPF1 USF2 USP19 VTN WDR81 WDTC1 XAB2 ZC3H7B ZDHHC5 ZNF592 ZNF865 ZSWIM8
